GO term: guanylyltransferase activity
Species: Macaca mulatta
Database: Gene Ontology annotations
Description: Catalysis of the transfer of a guanylyl group to an acceptor.
Identifier: GO:0070568
Parent terms: is a nucleotidyltransferase activity
Child terms with annotated genes: mannose-1-phosphate guanylyltransferase (GTP) activity (1); RNA guanylyltransferase activity (2); protein guanylyltransferase activity (2); GDP-D-glucose phosphorylase activity (1)
Aspect: molecular function
Evidence codes: IEA electronic annotation

Genes annotated directly (1):
- TENT4A (terminal nucleotidyltransferase 4A): enables, IEA

Further genes annotated to more specific terms (6):
RTCB, TSLIG1, THG1L, GMPPB, GDPGP1, RNGTT
